Set: neuraminidase
Species: Homo sapiens
Database: Harmonizome dataset GeneRIF Biological Term Annotations
Set type: biological term
Association: gene-biological term associations from literature-supported statements describing functions of genes
Measurement: association by literature curation

Genes (11):
BST2, ACE2, GLB1, CGA, CGB3, IGF2, NEU1, ANXA2, PTX3, PLG, PDGFB
